Compound: RO4915610-000
Species: Homo sapiens
Database: Probes & Drugs

Targets (11):
- CLK1 (CDC like kinase 1): inhibitor; biochemical pActivity 6.27
- CLK4 (CDC like kinase 4): inhibitor; biochemical pActivity 6.17
- CSNK2A3 (casein kinase 2 alpha 3): inhibitor; biochemical pActivity 7.21
- CDKL5 (cyclin dependent kinase like 5): inhibitor; biochemical pActivity 5.95
- MAPK1 (mitogen-activated protein kinase 1): biochemical pActivity 6.66
- CSNK2A2 (casein kinase 2 alpha 2): inhibitor; biochemical pActivity 7.29
- DYRK1A (dual specificity tyrosine phosphorylation regulated kinase 1A): inhibitor; biochemical pActivity 6.81
- PRKCD (protein kinase C delta): biochemical pActivity 6.32
- CDK1 (cyclin dependent kinase 1): biochemical pActivity 7.7; cellular pActivity 5.6
- CSNK2A1 (casein kinase 2 alpha 1): inhibitor; biochemical pActivity 7.21
- CDC7 (cell division cycle 7): inhibitor; biochemical pActivity 5.75
